# dADP catabolic process (GO:0046057)

Organism: Homo sapiens
Source: miEAA, GO Annotations indirect mature

microRNAs (14):
- hsa-miR-6791-3p
- hsa-miR-6847-5p
- hsa-miR-6778-3p
- hsa-miR-3194-5p
- hsa-miR-6849-3p
- hsa-miR-6781-3p
- hsa-miR-6836-3p
- hsa-miR-4469
- hsa-miR-3152-5p
- hsa-miR-6829-3p
- hsa-miR-2682-3p
- hsa-miR-4257
- hsa-miR-6819-3p
- hsa-miR-6877-3p
